# medullary raphe

Organism: Mus musculus
Source: Alliance of Genome Resources curated wild-type expression
Aspect: anatomical structure

Genes expressed here (10):
- Arf4 (ARF GTPase 4): (TS23, RNA in situ) PMID:21267068
- Esrrg (estrogen-related receptor gamma): (TS24, RNA in situ) PMID:11025225
- Gtf2ird1 (general transcription factor II I repeat domain-containing 1): (TS23, knock-in reporter) PMID:17239664; (TS26, knock-in reporter) PMID:17239664
- Naa20 (N(alpha)-acetyltransferase 20, NatB catalytic subunit): (TS26, immunohistochemistry) PMID:22101279
- Naa25 (N(alpha)-acetyltransferase 25, NatB auxiliary subunit): (TS26, immunohistochemistry) PMID:22101279
- Nos1 (nitric oxide synthase 1, neuronal): (TS26, immunohistochemistry) PMID:22262671; (TS23, immunohistochemistry) PMID:22262671
- Rcn2 (reticulocalbin 2): (TS23, RNA in situ) PMID:21267068
- Rilpl1 (Rab interacting lysosomal protein-like 1): (TS23, RNA in situ) PMID:21267068
- Sema4f (sema domain, immunoglobulin domain (Ig), TM domain, and short cytoplasmic domain): (TS22, RNA in situ) PMID:21945643
- Stam2 (signal transducing adaptor molecule (SH3 domain and ITAM motif) 2): (TS23, knock-in reporter) PMID:22143071; (TS25, knock-in reporter) PMID:22143071; 2 more

Identifier: EMAPA:18553
Parent terms: part of medulla oblongata basal plate
